GO term: actin crosslink formation
Species: Mus musculus
Database: Gene Ontology annotations
Description: The process in which two or more actin filaments are connected together by proteins that act as crosslinks between the filaments. The crosslinked filaments may be on the same or differing axes.
Identifier: GO:0051764
Synonyms: actin crosslinking; formation of actin crosslink
Parent terms: is a actin filament organization
Aspect: biological process
Evidence codes: IBA biological aspect of ancestor; IDA direct assay; IEA electronic annotation; IMP mutant phenotype; ISO sequence orthology; ISS sequence or structural similarity; NAS non-traceable author statement

Genes annotated directly (10):
- Baiap2 (brain-specific angiogenesis inhibitor 1-associated protein 2): involved in, IMP PMID:17115031; IBA
- Eps8 (EGFR pathway substrate 8): involved in, IMP PMID:17115031; IDA PMID:20532239
- Tnnt2 (troponin T2, cardiac): involved in, ISO
- Dpysl3 (dihydropyrimidinase-like 3): involved in, ISS; IBA; ISO; IEA
- Aif1 (allograft inflammatory factor 1): involved in, IMP PMID:11500035
- Diaph3 (diaphanous related formin 3): acts upstream of or within, IDA (has input filamentous actin) PMID:18835565; IMP (has input filamentous actin) PMID:18835565
- Cobl (cordon-bleu WH2 repeat): involved in, NAS PMID:17956734
- Efhd2 (EF hand domain containing 2): involved in, ISO
- Flna (filamin, alpha): involved in, ISS; ISO
- Marcks (myristoylated alanine rich protein kinase C substrate): involved in, IDA PMID:15640140

Genes annotated directly: involved in, IBA (6):
Baiap2l2, Baiap2l1, Gas2l1, Gas2l2, Gas2, Gas2l3
